# LINC01449

Organism: Homo sapiens
Source: Enrichr library lncHUB lncRNA Co-Expression
Set type: genes whose expression correlates most with the named gene across public RNA-seq samples
Resource: https://amp.pharm.mssm.edu/lnchub/

Genes (100):
ACAD11, ACSM2A, ADAMTS10, ADAMTS12, AEBP1, AGBL3, ALPK2, ANGPTL2, ANTXR1, ARSB, ASPA, BGN, BIVM, BMP1, BTBD19, C1orf185, CALHM5, CCDC50, CCL17, CCN4, CDH11, CDH13, CDK18, CLIC4, CMTM3,
COL10A1, COL11A1, COL12A1, COL16A1, COL1A1, COL1A2, COL3A1, COL5A1, COL5A2, COL6A2, COL8A2, COLGALT1, CTHRC1, DAB2, DIP2C, EDIL3, EHD2, EVC2, FAP, FBXO17, FKBP7, FRMD6, GAS2L3, GIT2, GJC1,
GPC6, GPX8, HOXD13, HSF4, HTRA1, INHBA, ITGA11, KRABD3, L3HYPDH, LAMB1, LRRC15, LSMEM1, MAF, MMP14, MMP2, NPHP3-ACAD11, NYX, OR7C1, OTOL1, P3H1, PDGFRB, PIEZO2, PKD2, PLXDC2, POFUT4,
POGLUT2, POSTN, PPFIBP1, PRRX1, PYROXD2, RHOJ, RLBP1, SERPINH1, SLC15A4, SLC17A4, SLC28A1, SLC6A13, SLC6A3, SMIM10, SPATS1, STX2, SUGCT, SYDE1, TCHP, THBS2, TLL1, TMEM176A, TRAF3IP2, UTS2B, ZNF395
